TMEM44 (Homo sapiens): relations recorded in curated interaction databases

TMEM44 interacts with CLDN7 (IntAct/BioGRID) [PMID 32296183]; COL1A1 (BioGRID) [PMID 33961781]; COL1A2 (BioGRID) [PMID 33961781]; DDX39A (BioGRID) [PMID 32393512]; ELOVL4 (IntAct/BioGRID) [PMID 32296183]; GEMIN6 (BioGRID) [PMID 33961781]; GSK3B (IntAct/BioGRID) [PMID 21900206]; KLHL13 (BioGRID) [PMID 33961781]; KLHL9 (BioGRID) [PMID 33961781]; RIPK3 (BioGRID) [PMID 29883609]; SLC66A2 (IntAct/BioGRID) [PMID 32296183]; SPAG9 (IntAct/BioGRID) [PMID 28514442, 33961781]; TMEM31 (BioGRID) [PMID 32296183]; TNKS (IntAct/BioGRID) [PMID 28514442, 33961781].